C-X-C chemokine receptor type 2 (CXCR2)
Therapeutic Target Database, successful target

Gene: CXCR2
Synonyms: Interleukin-8 receptor B; IL8RB; IL-8R B; IL-8 receptor type 2; High affinity interleukin-8 receptor B; GRO/MGSA receptor; CXCR-2; CXC-R2; CDw128b; CD182
Class: GPCR rhodopsin
Function: Binding of IL-8 to the receptor causes activation of neutrophils. This response is mediated via a G-protein that activates a phosphatidylinositol-calcium second messenger system. Binds to IL-8 with high affinity. Also binds with high affinity to CXCL3, GRO/MGSA and NAP-2. Receptor for interleukin-8 which is a powerful neutrophil chemotactic factor.

Drugs by highest clinical status
Approved: Clotrimazole (modulator); Ibuprofen (inhibitor)
Phase 3: Reparixin (modulator)
Phase 2: SB-265610 (antagonist); AZD-5069 (inhibitor); PS-938285 (antagonist); GSK1325756 (modulator); SB-656933 (antagonist); RIST4721; SCH-527123 (modulator)
Phase 1: AZD-5122 (modulator); AZD4721 (antagonist); SX-682
Withdrawn from market: INDOPROFEN (inhibitor)
Discontinued in Phase 2: R-ketoprofen (inhibitor)
Discontinued in Phase 1: SB-332235 (antagonist)
Preclinical: PD-157695 (antagonist)
Investigative: 1-(4-cyano-2-hydroxyphenyl)-3-phenylurea (inhibitor); 1-(5-chloro-2-hydroxy-4-nitrophenyl)-3-phenylurea (inhibitor); 5-(pentylthio)thiazolo[4,5-d]pyrimidin-7-ol (inhibitor); 1-(2-Hydroxy-3-nitro-phenyl)-3-phenyl-urea (inhibitor); SX-517 (antagonist); 1-(2-bromophenyl)-3-(4-cyano-2-hydroxyphenyl)urea (inhibitor); 1-(2-Hydroxy-5-nitro-phenyl)-3-phenyl-urea (inhibitor); SB 272844 (antagonist); 1-(3-cyano-2-hydroxyphenyl)-3-phenylurea (inhibitor); 2-(3-Isopropyl-phenyl)-propionic acid (inhibitor); 2-[3-(1-Phenyl-ethyl)-phenyl]-propionic acid (inhibitor); (R)-2-(4-Isobutyl-phenyl)-propionamide (inhibitor); (R)-N-Hydroxy-2-(4-isobutyl-phenyl)-propionamide (inhibitor); CXCL8 (agonist); 2-[3-(2-Methyl-butyl)-phenyl]-propionic acid (inhibitor); (R)-2-(4-Isobutyl-phenyl)-N-methoxy-propionamide (inhibitor); Il-8((3-73))K11R (agonist); 2-[3-(1-Hydroxy-propyl)-phenyl]-propionic acid (inhibitor); 2-(3-Isobutyl-phenyl)-propionic acid (inhibitor); 1-(2-hydroxy-4-nitrophenyl)-3-phenylurea (inhibitor); (R)-3-(4-Isobutyl-phenyl)-butan-2-one (inhibitor)
